microRNA set: Regulation of RUNX1 Expression and Activity
Species: Homo sapiens
Database: miEAA, miRPathDB Reactome mature

microRNAs (125):
- hsa-let-7a-5p
- hsa-let-7b-5p
- hsa-miR-1-5p
- hsa-miR-103a-3p
- hsa-miR-106a-5p
- hsa-miR-106b-5p
- hsa-miR-107
- hsa-miR-1179
- hsa-miR-1255a
- hsa-miR-1255b-5p
- hsa-miR-1297
- hsa-miR-130a-3p
- hsa-miR-130b-3p
- hsa-miR-138-5p
- hsa-miR-145-3p
- hsa-miR-146a-5p
- hsa-miR-148a-3p
- hsa-miR-148b-3p
- hsa-miR-152-3p
- hsa-miR-155-5p
- hsa-miR-15a-5p
- hsa-miR-15b-5p
- hsa-miR-16-5p
- hsa-miR-17-5p
- hsa-miR-1825
- hsa-miR-185-5p
- hsa-miR-18a-5p
- hsa-miR-1915-5p
- hsa-miR-195-5p
- hsa-miR-19a-3p
- hsa-miR-19b-3p
- hsa-miR-203a-5p
- hsa-miR-206
- hsa-miR-20a-5p
- hsa-miR-20b-5p
- hsa-miR-21-5p
- hsa-miR-2115-5p
- hsa-miR-212-3p
- hsa-miR-221-3p
- hsa-miR-224-5p
- hsa-miR-23b-3p
- hsa-miR-26a-5p
- hsa-miR-299-5p
- hsa-miR-29a-3p
- hsa-miR-301a-3p
- hsa-miR-301b-3p
- hsa-miR-302b-5p
- hsa-miR-302d-5p
- hsa-miR-31-5p
- hsa-miR-3121-3p
- hsa-miR-3134
- hsa-miR-3200-5p
- hsa-miR-320c
- hsa-miR-33a-3p
- hsa-miR-33b-5p
- hsa-miR-34a-3p
- hsa-miR-34a-5p
- hsa-miR-34b-5p
- hsa-miR-3616-3p
- hsa-miR-3619-3p
- hsa-miR-365a-3p
- hsa-miR-3666
- hsa-miR-3678-3p
- hsa-miR-378a-3p
- hsa-miR-382-3p
- hsa-miR-3919
- hsa-miR-3922-5p
- hsa-miR-3940-5p
- hsa-miR-424-5p
- hsa-miR-4256
- hsa-miR-4295
- hsa-miR-4464
- hsa-miR-4465
- hsa-miR-448
- hsa-miR-449a
- hsa-miR-4509
- hsa-miR-4528
- hsa-miR-4533
- hsa-miR-454-3p
- hsa-miR-4643
- hsa-miR-4659a-3p
- hsa-miR-4659b-3p
- hsa-miR-4666a-5p
- hsa-miR-4746-3p
- hsa-miR-4748
- hsa-miR-4756-3p
- hsa-miR-4776-5p
- hsa-miR-4795-3p
- hsa-miR-491-3p
- hsa-miR-497-5p
- hsa-miR-5010-3p
- hsa-miR-503-5p
- hsa-miR-5094
- hsa-miR-541-5p
- hsa-miR-548av-5p
- hsa-miR-548k
- hsa-miR-548v
- hsa-miR-5572
- hsa-miR-5692b
- hsa-miR-5692c
- hsa-miR-5739
- hsa-miR-603
- hsa-miR-615-3p
- hsa-miR-646
- hsa-miR-652-3p
- hsa-miR-6735-3p
- hsa-miR-675-5p
- hsa-miR-6757-3p
- hsa-miR-6782-3p
- hsa-miR-6804-5p
- hsa-miR-6828-3p
- hsa-miR-6838-5p
- hsa-miR-6841-3p
- hsa-miR-6875-3p
- hsa-miR-708-5p
- hsa-miR-7152-5p
- hsa-miR-8054
- hsa-miR-8064
- hsa-miR-8485
- hsa-miR-877-5p
- hsa-miR-891b
- hsa-miR-892b
- hsa-miR-922
- hsa-miR-96-5p
- hsa-miR-99a-5p
